# Nuclear Type Mitochondrial Complex I Deficiency 39

Organism: Rattus norvegicus
Source: Rat Genome Database disease ontology annotations
Evidence codes: ISO sequence orthology

An autosomal recessive nuclear disorder of mitochondrial respiratory chain complex I characterized by intrauterine growth retardation and anemia and postpartum hypertrophic cardiomyopathy, lactic acidosis, encephalopathy, and a severe complex I defect with a fatal outcome. Caused by homozygous mutation in NDUFB7 gene on chromosome 19p13.

Genes annotated directly (1):
- Ndufb7 (NADH:ubiquinone oxidoreductase subunit B7): ISO from ClinVar; ISO from OMIM

Identifier: DOID:9007680
Synonyms: MC1DN39
Parent terms: is a nuclear type mitochondrial complex I deficiency
